Moritella marina: curated Gene Ontology annotations
Source: UniProt-GOA
Evidence codes: EXP inferred from experiment

triose-phosphate isomerase activity (molecular function, GO:0004807)
- tpiA (Triosephosphate isomerase): enables, EXP PMID:9442062
